Organism: Homo sapiens
Source: Harmonizome dataset DisGeNET Gene-Disease Associations
Set type: disease
Association: gene-disease associations curated from genetic association studies
Measurement: genetic association by data aggregation from genome-wide association and other genetic association studies

Genes (162):
CD19, TAP1, DNAAF6, ABCA12, KDM6A, PRTN3, HIRA, ODAD2, CD79A, UFD1, LCN2, SPP1, NFKB1, DNAH11, JMJD1C, DEFB4B, DNAAF11, TNFSF12, CYFIP2, DNAAF5, SPRR2A, ALOX12B, IGLL1, AKT1, DNAAF4,
IQSEC2, FBXO11, WIPF1, FGF7, CTLA4, TLR5, FLII, MUC4, VEGFA, PYCARD, PIK3R1, IRF6, SEC24C, LIPN, ANKRD11, CLIP2, NELFA, CHD7, NSD2, NFKB2, TNFRSF11B, DNAAF19, BECN1, ALOXE3, DNAJB13,
FGFR3, NME8, AQP5, TGM1, TLR2, TNFRSF13B, MMP9, AQP2, NR1D1, DNAH7, MUC5B, TAP2, FMR1, TLR4, DEFB1, DRC2, GAS2L2, CCDC39, RPGR, TBX4, DEFB4A, LRRC8A, HLA-DPA1, DNAI1, ROR2,
RSPH3, DEAF1, RSPH9, ICOS, MYH9, DNAH1, ODAD4, CLEC4D, TAF1, CARMIL2, DNAL1, SPAG1, SDR9C7, NIPAL4, DNAH5, AQP1, DRC1, DNAAF1, TNFRSF13C, MSX1, CD79B, BAZ1B, RAI1, FGFR2, PTPN22,
DOCK8, GTF2I, NECTIN1, CFAP298, GTF2IRD1, RFC2, DNAAF2, GP1BB, DNAI2, RREB1, RUNX2, CD81, LIMK1, LGALS1, CR2, ELN, WAS, ALMS1, TBX1, STS, ODAD3, BTK, CFAP300, TP63, COMT,
BLNK, DNAAF3, MS4A1, HYDIN, AQP10, DRC4, CASP1, GATA2, TCF3, NXN, ZMYND10, CYP4F22, LETM1, CCL2, PGM3, AGA, RSPH1, AK2, ODAD1, TBL2, SULT2B1, CCDC40, TAPBP, MCIDAS, STAT3,
CCNO, OCRL, TGDS, PRKCD, LRRC56, OFD1, RSPH4A, TGIF1, STK36, ARVCF, SRCAP, HLA-DPB1

Gene list: Chronic Otitis Media
Chronic otitis media refers to fluid, swelling, or infection of the middle ear that does not heal and may cause permanent damage to the ear. (Human Phenotype Ontology, HP_0000389)
Link: https://www.disgenet.org/browser/0/1/0/C0271441
